Organism: Homo sapiens
Source: Rat Genome Database disease ontology annotations
Evidence codes: IAGP association of genotype and phenotype

Genes annotated directly (1):
- TRAPPC4 (trafficking protein particle complex subunit 4): IAGP from ClinVar; IAGP from OMIM; IAGP from ClinVar PMID:25741868

Disease: Neurodevelopmental Disorder with Epilepsy, Spasticity, and Brain Atrophy
An autosomal recessive disorder characterized by severely impaired global development apparent soon after birth. Affected individuals develop seizures in the first year of life and achieve almost no psychomotor progress, resulting in feeding difficulties and an inability to walk or speak. Other features include hypotonia, peripheral spasticity with contractures, cortical visual impairment, and dysmorphic features, including microcephaly.
Identifier: DOID:9006238
Synonyms: NEDESBA
Parent terms: is a microcephaly; is a epilepsy; is a Neurodevelopmental Disorders; is a Muscle Spasticity
